Organism: Homo sapiens
Source: Enrichr library Rummagene signatures
Set type: gene sets mined from supplementary tables of open-access papers
Resource: https://rummagene.com/

Labelled down (10):
- TNFSF18 (TNF superfamily member 18)
- PLCH1 (phospholipase C eta 1)
- LRRC17 (leucine rich repeat containing 17)
- RCAN2 (regulator of calcineurin 2)
- HTR1D (5-hydroxytryptamine receptor 1D)
- IGFBP5 (insulin like growth factor binding protein 5)
- TNFSF4 (TNF superfamily member 4)
- EDN1 (endothelin 1)
- STARD13 (StAR related lipid transfer domain containing 13)
- HMCN1 (hemicentin 1)

Set: PMC7299312-pgen.1008601.s013.xlsx-Down E P NUP Endo I EndoIV-Unnamed 8
Study: PMC7299312
